Gene set: HPV E6 and E7 Induced Disruption of TNFR/NF-kB Signaling in Keratinocytes
Species: Homo sapiens
Database: Enrichr library Elsevier Pathway Collection
Set type: genes taking part in a curated pathway
Resource: http://www.transgene.ru/disease-pathways/

Genes (57):
BCL2 BCL2L1 BID BTRC CASP3 CASP8 CCND1 CFLAR CHUK CUL1 CXCL8 FADD HPV16-E6 HPV16-E7 IKBKB IKBKE IKBKG IL1A IL1B IL6 IRAK1 IRAK4 IRF3 IRF7 MAP3K7
MYC MYD88 NFKBIA RBX1 RIPK1 RIPK2 SELE SKP1 TAB1 TAB2 TAB3 TBK1 TICAM1 TICAM2 TIRAP TLR3 TLR4 TLR7 TLR8 TLR9 TNF TNFAIP3 TNFRSF1A TNFRSF1B TP53
TRADD TRAF2 TRAF3 TRAF5 TRAF6 VCAM1 VEGFA
